Organism: Drosophila melanogaster
Source: Gene Ontology annotations
Aspect: molecular function
Evidence codes: ISS sequence or structural similarity

Genes annotated directly (1):
- Gmer: enables, ISS PMID:11698403

GO term: GDP-mannose 3,5-epimerase activity
Catalysis of the reaction: GDP-mannose = GDP-L-galactose.
Identifier: GO:0047918
Parent terms: is a racemase and epimerase activity, acting on carbohydrates and derivatives
